Organism: Homo sapiens
Source: Rat Genome Database disease ontology annotations
Evidence codes: IAGP association of genotype and phenotype

Genes annotated directly (1):
- PPP1R12A (protein phosphatase 1 regulatory subunit 12A): IAGP from ClinVar; IAGP from OMIM; IAGP from ClinVar PMID:16199547; 3 more

Disease: GENITOURINARY AND/OR BRAIN MALFORMATION SYNDROME
A disease characterized by variable genitourinary anomalies, including disorders of sex differentiation, and brain abnormalities ranging from agenesis of the corpus callosum to anencephaly.
Identifier: DOID:9006721
Synonyms: GUBS; PPP1R12A-RELATED CONDITION
Parent terms: is a Urogenital Abnormalities; is a Nervous System Malformations
